lateral attachment of mitotic spindle microtubules to kinetochore
Rattus norvegicus, Gene Ontology annotations

The cellular process in which sister chromatids become laterally attached to spindle microtubules as part of mitotic metaphase plate congression. Attachment precedes migration along microtubules towards the spindle equator (metaphase plate).

Identifier: GO:0099607
Parent terms: is a attachment of mitotic spindle microtubules to kinetochore
Aspect: biological process
Evidence codes: IEA electronic annotation; ISO sequence orthology

Genes annotated directly (1):
- Cenpe (centromere protein E): involved in, IEA; ISO
